Disease: McCune Albright syndrome
Species: Mus musculus
Database: Alliance of Genome Resources disease annotations
Description: A syndrome that is characterized by polyostotic fibrous dysplasia, precocious puberty, and café-au-lait spots and has material basis in spontaneous post zygotic missense mutation at ARG201 or Gln227 of the GNAS gene during embryogenesis.
Identifier: DOID:1858
Synonyms: Albright's disease; Albright's disease of bone; Albright's syndrome; Albright's syndrome with precocious puberty; Albright-Mccune-Sternberg syndrome; Albright-Sternberg syndrome
Parent terms: is a autosomal genetic disease; is a syndrome; is a Fibrous Dysplasia of Bone
Evidence codes: IEA electronic annotation

Associated genes (17):
- Gna15 (guanine nucleotide binding protein, alpha 15): implicated via orthology, IEA based on GPA1 (Sce)
- Gnat1 (G protein subunit alpha transducin 1): implicated via orthology, IEA based on GPA1 (Sce)
- Gna11 (guanine nucleotide binding protein, alpha 11): implicated via orthology, IEA based on GPA1 (Sce)
- Gnal (guanine nucleotide binding protein, alpha stimulating, olfactory type): implicated via orthology, IEA based on GPA1 (Sce)
- Gnao1 (guanine nucleotide binding protein, alpha O): implicated via orthology, IEA based on GPA1 (Sce)
- Gna13 (guanine nucleotide binding protein, alpha 13): implicated via orthology, IEA based on GPA1 (Sce)
- Gna12 (guanine nucleotide binding protein, alpha 12): implicated via orthology, IEA based on GPA1 (Sce)
- Gnat2 (G protein subunit alpha transducin 2): implicated via orthology, IEA based on GPA1 (Sce)
- Gnai3 (G protein subunit alpha i3): implicated via orthology, IEA based on GPA1 (Sce)
- Gnai2 (G protein subunit alpha i2): implicated via orthology, IEA based on GPA1 (Sce)
- Gna14 (guanine nucleotide binding protein, alpha 14): implicated via orthology, IEA based on GPA1 (Sce)
- Gnas (GNAS complex locus): implicated via orthology, IEA based on GNAS (Hsa)
- Igfbp3 (insulin-like growth factor binding protein 3): marker via orthology, IEA based on IGFBP3 (Hsa)
- Gnaz (guanine nucleotide binding protein, alpha z subunit): implicated via orthology, IEA based on GPA1 (Sce)
- Gnai1 (G protein subunit alpha i1): implicated via orthology, IEA based on GPA1 (Sce)
- Gnat3 (G protein subunit alpha transducin 3): implicated via orthology, IEA based on GPA1 (Sce)
- Gnaq (guanine nucleotide binding protein, alpha q polypeptide): implicated via orthology, IEA based on GPA1 (Sce)
